Set: regulation of lysosomal protein catabolic process
Species: Homo sapiens
Database: Harmonizome dataset GO Biological Process Annotations 2023
Link: http://amigo.geneontology.org/amigo/term/GO_1905165
Set type: biological process
Association: gene-biological process associations from curated gene annotations
Measurement: association by literature curation

Genes (9):
- GBA1 (glucosylceramidase beta 1)
- LRP2 (LDL receptor related protein 2)
- MGAT3 (beta-1,4-mannosyl-glycoprotein 4-beta-N-acetylglucosaminyltransferase)
- LDLR (low density lipoprotein receptor)
- LRP1 (LDL receptor related protein 1)
- LAPTM4B (lysosomal protein transmembrane 4 beta)
- ATP13A2 (ATPase cation transporting 13A2)
- USP8 (ubiquitin specific peptidase 8)
- MARCHF2 (membrane associated ring-CH-type finger 2)
